Gene set: LIPH
Species: Homo sapiens
Database: Enrichr library BioPlex 2017
Set type: proteins that physically interact with the named protein or belong to its complex
Resource: http://bioplex.hms.harvard.edu/

Genes (24):
LRRC41, NUDCD1, POFUT4, C3orf52, CAMK2B, POLA2, GDF11, DNAJC12, MAP1S, CERCAM, TUBA4A, CEP164, NAGLU, PRIM1, MSTO1, CLN5, PTER, HAUS7, LRP5, RTEL1, DHX32, DHFR2, BRIP1, TAFAZZIN
